Organism: Caenorhabditis elegans
Source: WormBase phenotype annotations

Genes whose perturbation gives this phenotype (4):
- deg-3 (Acetylcholine receptor subunit alpha-type deg-3): (allele) WBPaper00044839
- des-2 (Acetylcholine receptor DES-2-like protein;Acetylcholine receptor subunit alpha-type des-2): (allele) WBPaper00044839
- tax-2 (Cyclic nucleotide-binding domain-containing protein): (allele) WBPaper00032060
- tax-4 (Cyclic nucleotide-gated channel): (allele) WBPaper00032060

Phenotype: thermoreceptor currents absent
Cooling or warming evoked changes in membrane currents are not observed.
Identifier: WBPhenotype:0001790
Parent terms: is a neuron physiology phenotype
